Organism: Homo sapiens
Source: Enrichr library Virus-Host PPI P-HIPSTer 2020
Set type: human proteins that interact, or are predicted to interact, with a virus or viral protein
Resource: http://phipster.org/

Genes (142):
- ALKBH8 (alkB homolog 8, tRNA methyltransferase)
- ALYREF (Aly/REF export factor)
- APP (amyloid beta precursor protein)
- ATM (ATM serine/threonine kinase)
- BLK (BLK proto-oncogene, Src family tyrosine kinase)
- BOLL (boule RNA binding protein)
- CD8A (CD8 subunit alpha)
- CDK2 (cyclin dependent kinase 2)
- CELF1 (CUGBP Elav-like family member 1)
- CELF5 (CUGBP Elav-like family member 5)
- CELF6 (CUGBP Elav-like family member 6)
- CIRBP (cold inducible RNA binding protein)
- CPEB2 (cytoplasmic polyadenylation element binding protein 2)
- CPEB4 (cytoplasmic polyadenylation element binding protein 4)
- CPSF6 (cleavage and polyadenylation specific factor 6)
- CPSF7 (cleavage and polyadenylation specific factor 7)
- CSNK2A1 (casein kinase 2 alpha 1)
- CSTF2T (cleavage stimulation factor subunit 2 tau variant)
- DAZ2 (deleted in azoospermia 2)
- DAZ3 (deleted in azoospermia 3)
- DAZ4 (deleted in azoospermia 4)
- DND1 (DND microRNA-mediated repression inhibitor 1)
- EIF3G (eukaryotic translation initiation factor 3 subunit G)
- EIF4A3 (eukaryotic translation initiation factor 4A3)
- ELAVL1 (ELAV like RNA binding protein 1)
- ELAVL4 (ELAV like RNA binding protein 4)
- ESR1 (estrogen receptor 1)
- EWSR1 (EWS RNA binding protein 1)
- FN1 (fibronectin 1)
- FUS (FUS DNA/RNA binding protein)
- GRB2 (growth factor receptor bound protein 2)
- GRSF1 (G-rich RNA sequence binding factor 1)
- GSK3B (glycogen synthase kinase 3 beta)
- HNRNPA0 (heterogeneous nuclear ribonucleoprotein A0)
- HNRNPA1 (heterogeneous nuclear ribonucleoprotein A1)
- HNRNPA2B1 (heterogeneous nuclear ribonucleoprotein A2/B1)
- HNRNPA3 (heterogeneous nuclear ribonucleoprotein A3)
- HNRNPAB (heterogeneous nuclear ribonucleoprotein A/B)
- HNRNPC (heterogeneous nuclear ribonucleoprotein C)
- HNRNPD (heterogeneous nuclear ribonucleoprotein D)
- HNRNPDL (heterogeneous nuclear ribonucleoprotein D like)
- HNRNPF (heterogeneous nuclear ribonucleoprotein F)
- HNRNPH1 (heterogeneous nuclear ribonucleoprotein H1)
- HNRNPH2 (heterogeneous nuclear ribonucleoprotein H2)
- HNRNPL (heterogeneous nuclear ribonucleoprotein L)
- HNRNPM (heterogeneous nuclear ribonucleoprotein M)
- HNRNPR (heterogeneous nuclear ribonucleoprotein R)
- IFI35 (interferon induced protein 35)
- IGF2BP3 (insulin like growth factor 2 mRNA binding protein 3)
- JAK1 (Janus kinase 1)
- LEMD3 (LEM domain containing 3)
- MAGOH (mago homolog, exon junction complex subunit)
- MAGOHB (mago homolog B, exon junction complex subunit)
- MATR3 (matrin 3)
- NCBP1 (nuclear cap binding protein subunit 1)
- NIFK (nucleolar protein interacting with the FHA domain of MKI67)
- NMI (N-myc and STAT interactor)
- NOL8 (nucleolar protein 8)
- NONO (non-POU domain containing octamer binding)
- NUCLEOLIN (nucleolin multifunctional protein)
- NUDT21 (nudix hydrolase 21)
- NUP35 (nucleoporin 35)
- PABPC1 (poly(A) binding protein cytoplasmic 1)
- PABPC1L2A (poly(A) binding protein cytoplasmic 1 like 2A)
- PABPC4L (poly(A) binding protein cytoplasmic 4 like)
- PABPC5 (poly(A) binding protein cytoplasmic 5)
- PPIL4 (peptidylprolyl isomerase like 4)
- PTBP1 (polypyrimidine tract binding protein 1)
- PTBP2 (polypyrimidine tract binding protein 2)
- PTBP3 (polypyrimidine tract binding protein 3)
- PUF60 (poly(U) binding splicing factor 60)
- RALY (RALY heterogeneous nuclear ribonucleoprotein)
- RBFOX2 (RNA binding fox-1 homolog 2)
- RBM10 (RNA binding motif protein 10)
- RBM11 (RNA binding motif protein 11)
- RBM14 (RNA binding motif protein 14)
- RBM18 (RNA binding motif protein 18)
- RBM19 (RNA binding motif protein 19)
- RBM20 (RNA binding motif protein 20)
- RBM25 (RNA binding motif protein 25)
- RBM27 (RNA binding motif protein 27)
- RBM28 (RNA binding motif protein 28)
- RBM38 (RNA binding motif protein 38)
- RBM39 (RNA binding motif protein 39)
- RBM4 (RNA binding motif protein 4)
- RBM42 (RNA binding motif protein 42)
- RBM44 (RNA binding motif protein 44)
- RBM45 (RNA binding motif protein 45)
- RBM7 (RNA binding motif protein 7)
- RBM8A (RNA binding motif protein 8A)
- RBMS1 (RNA binding motif single stranded interacting protein 1)
- RBMS3 (RNA binding motif single stranded interacting protein 3)
- RBMX (RNA binding motif protein X-linked)
- RBMXL3 (RBMX like 3)
- RBMY1A1 (RNA binding motif protein Y-linked family 1 member A1)
- RBMY1B (RNA binding motif protein Y-linked family 1 member B)
- RBMY1D (RNA binding motif protein Y-linked family 1 member D)
- RBMY1E (RNA binding motif protein Y-linked family 1 member E)
- RBMY1F (RNA binding motif protein Y-linked family 1 member F)
- RBPMS2 (RNA binding protein, mRNA processing factor 2)
- RCAN3 (regulator of calcineurin 3)
- RNPS1 (RNA binding protein with serine rich domain 1)
- SAFB (scaffold attachment factor B)
- SCAF8 (SR-related CTD associated factor 8)
- SF3B4 (splicing factor 3b subunit 4)
- SF3B6 (splicing factor 3b subunit 6)
- SFN (stratifin)
- SFPQ (splicing factor proline and glutamine rich)
- SLIRP (SRA stem-loop interacting RNA binding protein)
- SNRPB2 (small nuclear ribonucleoprotein polypeptide B2)
- SRC (SRC proto-oncogene, non-receptor tyrosine kinase)
- SREK1 (splicing regulatory glutamic acid and lysine rich protein 1)
- SRMS (src-related kinase lacking C-terminal regulatory tyrosine and N-terminal myristylation sites)
- SRPK1 (SRSF protein kinase 1)
- SRRT (serrate, RNA effector molecule)
- SRSF1 (serine and arginine rich splicing factor 1)
- SRSF12 (serine and arginine rich splicing factor 12)
- SRSF3 (serine and arginine rich splicing factor 3)
- SRSF4 (serine and arginine rich splicing factor 4)
- SRSF5 (serine and arginine rich splicing factor 5)
- SRSF6 (serine and arginine rich splicing factor 6)
- SRSF7 (serine and arginine rich splicing factor 7)
- SRSF9 (serine and arginine rich splicing factor 9)
- STAT1 (signal transducer and activator of transcription 1)
- STAT3 (signal transducer and activator of transcription 3)
- SUMO1 (small ubiquitin like modifier 1)
- SUMO2 (small ubiquitin like modifier 2)
- SYNCRIP (synaptotagmin binding cytoplasmic RNA interacting protein)
- TAF15 (TATA-box binding protein associated factor 15)
- TP53 (tumor protein p53)
- TRA2A (transformer 2 alpha homolog)
- TRNAU1AP (tRNA selenocysteine 1 associated protein 1)
- U2AF2 (U2 small nuclear RNA auxiliary factor 2)
- UBC (ubiquitin C)
- VCAM1 (vascular cell adhesion molecule 1)
- VCP (valosin containing protein)
- YWHAB (tyrosine 3-monooxygenase/tryptophan 5-monooxygenase activation protein beta)
- YWHAE (tyrosine 3-monooxygenase/tryptophan 5-monooxygenase activation protein epsilon)
- YWHAG (tyrosine 3-monooxygenase/tryptophan 5-monooxygenase activation protein gamma)
- YWHAH (tyrosine 3-monooxygenase/tryptophan 5-monooxygenase activation protein eta)
- YWHAQ (tyrosine 3-monooxygenase/tryptophan 5-monooxygenase activation protein theta)
- YWHAZ (tyrosine 3-monooxygenase/tryptophan 5-monooxygenase activation protein zeta)

Gene list: Human adenovirus 21a 100 kDa hexon-assembly associated protein (gene: L4)
